A498
Homo sapiens, Harmonizome dataset CCLE Cell Line Gene Mutation Profiles

Set type: cell line
Association: gene-cell line associations by mutation of gene in cell line
Measurement: gene mutation by hybrid capture sequencing

Genes (86):
- FGFR3 (fibroblast growth factor receptor 3)
- ACACA (acetyl-CoA carboxylase alpha)
- APAF1 (apoptotic peptidase activating factor 1)
- PIK3CB (phosphatidylinositol-4,5-bisphosphate 3-kinase catalytic subunit beta)
- ITPR2 (inositol 1,4,5-trisphosphate receptor type 2)
- ILK (integrin linked kinase)
- INSRR (insulin receptor related receptor)
- NR1H2 (nuclear receptor subfamily 1 group H member 2)
- KLK7 (kallikrein related peptidase 7)
- TP63 (tumor protein p63)
- CLTCL1 (clathrin heavy chain like 1)
- PDE4DIP (phosphodiesterase 4D interacting protein)
- ITPR1 (inositol 1,4,5-trisphosphate receptor type 1)
- CTBP2 (C-terminal binding protein 2)
- NLRP1 (NLR family pyrin domain containing 1)
- STK31 (serine/threonine kinase 31)
- EIF4E (eukaryotic translation initiation factor 4E)
- TRRAP (transformation/transcription domain associated protein)
- KMT2C (lysine methyltransferase 2C)
- NPR1 (natriuretic peptide receptor 1)
- PHKG1 (phosphorylase kinase catalytic subunit gamma 1)
- MAML3 (mastermind like transcriptional coactivator 3)
- MAML2 (mastermind like transcriptional coactivator 2)
- RECQL4 (RecQ like helicase 4)
- CIT (citron rho-interacting serine/threonine kinase)
- STK25 (serine/threonine kinase 25)
- TCF12 (transcription factor 12)
- FGFR2 (fibroblast growth factor receptor 2)
- VHL (von Hippel-Lindau tumor suppressor)
- CYFIP1 (cytoplasmic FMR1 interacting protein 1)
- MAPKBP1 (mitogen-activated protein kinase binding protein 1)
- INHBA (inhibin subunit beta A)
- MYLK (myosin light chain kinase)
- PRKG1 (protein kinase cGMP-dependent 1)
- NFATC1 (nuclear factor of activated T cells 1)
- STK24 (serine/threonine kinase 24)
- CAMK2B (calcium/calmodulin dependent protein kinase II beta)
- DPYD (dihydropyrimidine dehydrogenase)
- PRKDC (protein kinase, DNA-activated, catalytic subunit)
- PIK3C2G (phosphatidylinositol-4-phosphate 3-kinase catalytic subunit type 2 gamma)
- PMS1 (PMS1 homolog 1, mismatch repair system component)
- CILK1 (ciliogenesis associated kinase 1)
- GRB7 (growth factor receptor bound protein 7)
- IL21R (interleukin 21 receptor)
- TSC2 (TSC complex subunit 2)
- HNF1A (HNF1 homeobox A)
- MSH3 (mutS homolog 3)
- CXCL12 (C-X-C motif chemokine ligand 12)
- ADAM28 (ADAM metallopeptidase domain 28)
- FLNA (filamin A)
- ASPH (aspartate beta-hydroxylase)
- MLLT6 (MLLT6, PHD finger containing)
- MAPKAPK3 (MAPK activated protein kinase 3)
- NFIA (nuclear factor I A)
- NCAM1 (neural cell adhesion molecule 1)
- KAT6A (lysine acetyltransferase 6A)
- EXT1 (exostosin glycosyltransferase 1)
- GRIA3 (glutamate ionotropic receptor AMPA type subunit 3)
- ETV1 (ETS variant transcription factor 1)
- COQ8A (coenzyme Q8A)
- GUCY2C (guanylate cyclase 2C)
- RPS6KL1 (ribosomal protein S6 kinase like 1)
- KDR (kinase insert domain receptor)
- TTN (titin)
- ALPK2 (alpha kinase 2)
- TP53 (tumor protein p53)
- EGF (epidermal growth factor)
- NUP214 (nucleoporin 214)
- TRPS1 (transcriptional repressor GATA binding 1)
- ALPK1 (alpha kinase 1)
- CREB3L2 (cAMP responsive element binding protein 3 like 2)
- PAX3 (paired box 3)
- BRD2 (bromodomain containing 2)
- MECOM (MDS1 and EVI1 complex locus)
- DST (dystonin)
- FN1 (fibronectin 1)
- MAP4K4 (mitogen-activated protein kinase kinase kinase kinase 4)
- SMARCA4 (SWI/SNF related BAF chromatin remodeling complex subunit ATPase 4)
- ALK (ALK receptor tyrosine kinase)
- MAP3K14 (mitogen-activated protein kinase kinase kinase 14)
- TLK1 (tousled like kinase 1)
- PKN2 (protein kinase N2)
- TMPRSS2 (transmembrane serine protease 2)
- FLI1 (Fli-1 proto-oncogene, ETS transcription factor)
- KALRN (kalirin RhoGEF kinase)
- TSSK1B (testis specific serine kinase 1B)
